Ovarian Endometrioid Carcinoma
Homo sapiens, Enrichr library GeDiPNet 2023

Set type: genes associated with a disease
Resource: http://gedipnet.bicnirrh.res.in/

Genes (24):
NEK10, FGFR2, USHBP1, GBA1LP, SH2B3, MTX1, HLA-B, TUBA1C, FER, HNF1B, CDKN2B-AS1, MAST4, BABAM1, PLK2, RALY, MAP3K6, BRCA2, ATXN2, TNK2, KRT8, NUAK2, FRY, KCNH1, RAD51B
